Compound: PD231090
Species: Homo sapiens
Database: Probes & Drugs

Targets (4):
- ALDH1A1 (aldehyde dehydrogenase 1 family member A1): biochemical pActivity 4.4
- TGR: biochemical pActivity 4.35
- KDM4E (lysine demethylase 4E): biochemical pActivity 4.6
- AMPC: biochemical pActivity 6.5
